PMC3765139-1475-2867-13-78-S3.xls-All Details Down-Gene Symbol
Homo sapiens, Enrichr library Rummagene signatures

Study: PMC3765139
Set type: gene sets mined from supplementary tables of open-access papers
Resource: https://rummagene.com/

Labelled down (56):
- LGALS1 (galectin 1)
- SPOCK1 (SPARC (osteonectin), cwcv and kazal like domains proteoglycan 1)
- PGBD5 (piggyBac transposable element derived 5)
- WIPF1 (WAS/WASL interacting protein family member 1)
- P3H3 (prolyl 3-hydroxylase 3)
- SSX3 (SSX family member 3)
- PLK2 (polo like kinase 2)
- ARMC9 (armadillo repeat containing 9)
- SSX4B (SSX family member 4B)
- SCG2 (secretogranin II)
- DLK1 (delta like non-canonical Notch ligand 1)
- SSX6P (SSX family member 6, pseudogene)
- PEG10 (paternally expressed 10)
- SLC43A1 (solute carrier family 43 member 1)
- SSX1 (SSX family member 1)
- SSX8P (SSX family member 8, pseudogene)
- SSX2B (SSX family member 2B)
- BCHE (butyrylcholinesterase)
- SLC27A3 (solute carrier family 27 member 3)
- CBLB (Cbl proto-oncogene B)
- CXCR4 (C-X-C motif chemokine receptor 4)
- EIF4E2 (eukaryotic translation initiation factor 4E family member 2)
- SLC7A11 (solute carrier family 7 member 11)
- BCL2A1 (BCL2 related protein A1)
- KLHL11 (kelch like family member 11)
- SERPINH1 (serpin family H member 1)
- RAB40A (RAB40A, member RAS oncogene family)
- SSX7 (SSX family member 7)
- AHNAK (AHNAK nucleoprotein)
- NOL3 (nucleolar protein 3)
- RAPGEF5 (Rap guanine nucleotide exchange factor 5)
- SSX2 (SSX family member 2)
- SSX4 (SSX family member 4)
- CITED1 (Cbp/p300 interacting transactivator with ED-rich tail 1)
- CAV1 (caveolin 1)
- PTPRD (protein tyrosine phosphatase receptor type D)
- TNC (tenascin C)
- STAC (SH3 and cysteine rich domain)
- EDNRB (endothelin receptor type B)
- FLNA (filamin A)
- CINP (cyclin dependent kinase 2 interacting protein)
- JAM3 (junctional adhesion molecule 3)
- SSX5 (SSX family member 5)
- SGK1 (serum/glucocorticoid regulated kinase 1)
- FJX1 (four-jointed box kinase 1)
- SSX9P (SSX family member 9, pseudogene)
- RPL17 (ribosomal protein L17)
- GOLM1 (golgi membrane protein 1)
- TIMP1 (TIMP metallopeptidase inhibitor 1)
- SLC1A5 (solute carrier family 1 member 5)
- QKI (QKI, KH domain containing RNA binding)
- RAB40B (RAB40B, member RAS oncogene family)
- RABEPK (Rab9 effector protein with kelch motifs)
- RAB40AL (RAB40A like)
- LSAMP (limbic system associated membrane protein)
- EYA2 (EYA transcriptional coactivator and phosphatase 2)
